transporter complex
Pseudomonas aeruginosa PAO1, Gene Ontology annotations

A protein complex facilitating transport of molecules (proteins, small molecules, nucleic acids) into, out of or within a cell, or between cells.

Identifier: GO:1990351
Parent terms: is a protein-containing complex
Child terms with annotated genes: transmembrane transporter complex (166); phospholipid-translocating ATPase complex (1)
Aspect: cellular component
Evidence codes: IBA biological aspect of ancestor

Genes annotated directly (2):
- PA3988 (hypothetical protein): part of, IBA
- ostA (organic solvent tolerance protein OstA): part of, IBA

Further genes annotated to more specific terms (167):
aotM, aotQ, aprF, atpA, atpB, atpC, atpD, atpE, atpF, atpG, atpH, coIII, coxA, cyoC, cyoD, cysA, cysT, cysW, fliI, hasD, hisM, hisQ, hitB, kdpA, kdpB,
kdpC, mexB, mexH, modB, nuoA2, nuoB, nuoD, nuoF, nuoH, nuoI, nuoJ, nuoL, nuoM, nuoN, opmQ, PA0030, PA0156, PA0157, PA0185, PA0204, PA0205, PA0206, PA0313, PA0324, PA0325,
PA0326, PA0603, PA0605, PA0606, PA0860, PA1113, PA1257, PA1258, PA1340, PA1341, PA1435, PA1496, PA1697, PA1808, PA1809, PA1810, PA1811, PA1875, PA1876, PA1883, PA2058, PA2059, PA2060, PA2202, PA2203,
PA2295, PA2307, PA2327, PA2339, PA2340, PA2341, PA2351, PA2408, PA2409, PA2528, PA2678, PA2811, PA2857, PA3187, PA3188, PA3189, PA3211, PA3228, PA3236, PA3252, PA3253, PA3254, PA3313, PA3315, PA3316,
PA3383, PA3404, PA3443, PA3448, PA3512, PA3538, PA3827, PA3828, PA3888, PA3889, PA3890, PA3891, PA3936, PA3938, PA4045, PA4143, PA4193, PA4194, PA4222, PA4223, PA4374, PA4430, PA4455, PA4456, PA4461,
PA4496, PA4497, PA4500, PA4502, PA4503, PA4504, PA4594, PA4974, PA4990, PA5075, PA5094, PA5095, PA5096, PA5103, PA5154, PA5155, PA5216, PA5230, PA5231, PA5248, PA5317, PA5376, PA5377, PA5378, PA5388,
PA5504, phnE, potA2, potB, potC, pstA, pstC, pvdE, pvdR, pvdT, spuF, spuG, spuH, wzm, wzt, znuB, znuC
